anteromedial nucleus
Mus musculus (genes given as human orthologs), Harmonizome dataset Allen Brain Atlas Adult Mouse Brain Tissue Gene Expression Profiles

Set type: tissue
Association: gene-tissue associations by differential expression of gene across tissues
Measurement: gene expression by in situ hybridization

High expression (665):
MEFV, P2RY1, INPP4B, CRLS1, NANOS1, LOXL2, NANOS3, PHLPP1, IFNB1, CEP152, HSPBAP1, TXNDC8, NFATC1, MCUB, NEB, FLNB, CD3D, ENDOU, PHKA2, MYO5C, HESX1, DDAH1, MOSPD2, TLK2, MRPS28,
EPO, TSHR, SUV39H2, TRPM6, BMAL1, MICAL2, ANKRD2, RRAD, OR4K5, TMEM8B, ZNF579, EPB41L4B, CCDC136, NXPE4, SCARF1, LTN1, MIEF2, TP53I13, C6orf163, GABRB2, TMEM131, SHC1, NDOR1, MICAL3, RBM27,
RBFOX1, TLN2, XRRA1, ZMAT4, HIRA, CHST10, HENMT1, CACNA1G, EVA1B, LOC101929327, OR4E2, AKR1E2, LOC100506944, COL25A1, STARD10, ADPRHL1, C1QTNF7, AWAT2, FRYL, ZAP70, FOXM1, PAX1, PYY, PAPPA2, AP2M1,
GSS, PROX1, TGFB1, RCSD1, ZCCHC3, SMIM20, MSL1, L1CAM, RAB3C, YBEY, COL2A1, FHDC1, SEPTIN10, MGST2, TTC14, KLF6, LMNTD2, LAMP2, SAYSD1, ADGRG7, IGFBP5, CRB1, ID4, DYNLT5, CBX4,
PLGRKT, RASL11A, ANAPC7, EGR4, ZFHX3, TBCK, LRTM2, PRKCH, TOGARAM2, COL12A1, SULT1B1, SLC23A2, SYT6, NT5E, MAP3K8, MRPL41, NECAB1, CERS4, ITSN1, PAXX, ZBTB1, MRGBP, ATOSB, SAMD5, RHOC,
MARCO, PTPN4, SLC29A2, RAD50, PTPN3, GBX2, TEKT5, ARHGEF5, STARD6, CFAP161, DNAI2, SEMA4D, SMAD2, SLC1A2, TRPV2, LEF1, DDIAS, ARL8A, DSG4, UNC80, BAZ2A, CHRNA4, RUFY2, BCCIP, PIK3CB,
IGF1R, OSBPL3, OXR1, PMVK, IQCE, MGAT5B, REPS2, PPP1R9B, SLCO1A2, BLTP3B, MAP3K9, GPR4, CCDC18, TRPM5, IAH1, SCARB1, RSPO1, PCSK2, HVCN1, KLHL11, CCL25, GRID2IP, PIGY, HNRNPH3, ATP1B1,
GLI2, GNB3, PLEKHG1, USF3, ATF4, MEIG1, KCNJ12, MBIP, CLMN, CNTN4, POLA1, EML1, KCNK15, GLIPR2, SLC17A6, CNGA4, PROM2, GPX1, MUSK, PEAK1, GJC1, KLHL14, LY6G6C, INPP5A, GKN2,
MRGPRD, SCAI, CDNF, KPNA2, RNF220, BRDT, AMOTL1, ATP10A, DNAI1, AVPI1, PRKCD, ERO1B, NEK1, CCDC134, MTM1, KCNC2, RREB1, EIF1AY, HRH3, STX11, MARCHF5, MB21D2, NIN, FIGN, PCDHA13,
CWH43, TMEM258, CABCOCO1, KCNS2, LYRM4, OXSR1, OPRM1, PPARGC1A, C2orf81, OGG1, FGF17, TAS2R13, REG4, GTF2IRD1, MTA2, CTNND1, SIGLECL1, ESYT2, GPC1, ZWILCH, STUM, SHC3, IGSF9B, FAR2, ADAM12,
CREG1, SUB1, MAOB, ACTL9, TOM1, CFAP95, TDRD7, GRK3, UQCC2, PANK1, VANGL1, CEND1, TAGAP, EBI3, WWC1, RBM45, TSG101, LTA4H, PALM2AKAP2, VWC2, GPR153, RPH3A, TNFSF14, LMOD2, KCNK16,
TCF7L2, TOX, CNNM1, CPNE7, KLK7, MACROD2, FAM221B, NPB, SLC24A1, TAF1, EFTUD2, PDP1, TRIOBP, BBS9, PAK1IP1, C10orf53, SPATA22, TBXT, TLCD2, RIT1, TRMT61A, S100A13, CRYBG1, NSMF, HIP1R,
NTNG1, OSBPL5, SLITRK6, EPGN, OAS2, TGDS, CACNA1C, PLA2G3, EPHA10, IL10RA, CFAP126, NKAPD1, SLC2A13, ZDHHC12, RAPGEF3, CACNA1B, RTL6, TIMP3, C4orf36, CTNNBIP1, GRM1, BMERB1, GPR179, CDK18, ATP2C1,
A1BG, ZMYND19, RIMS3, CTNNB1, EPHA1, ADGRD1, ARL5C, STOX1, SLC1A5, NAGS, SATB1, CES3, WDR45, A4GALT, HES3, RAB37, ZBTB21, PPP4R4, TSGA10, GDPD5, ADRA2B, TOX3, CNOT11, SHISAL1, SP2,
AFAP1, PHLDA1, GAST, AGFG1, BRF2, SPA17, ENOX1, SYNPO2L, GRK5, ADGRA1, PARD6B, TTLL7, CCDC125, TTC5, POU5F2, OLR1, SNTB1, ADAMTS17, CIB4, SEMA7A, GLYAT, TNNT1, ANKUB1, SH3D19, RETREG1,
USP15, DNAH10, MIF4GD, DRC4, POLB, ZNF658, PCDHGA3, AP2S1, TMEM150A, BHLHE40, RNF145, SYT7, RNF38, TLR9, ANKRD34C, SEL1L3, SH2D4B, GPR12, PRKG2, STOML3, RAB3A, EML3, MAPK8, MITF, FAM50A,
ZNF341, SCAND1, RUVBL2, DRD3, SARS1, SLC15A5, CDKL1, MORN4, GADL1, TSKU, MRPS7, NDRG1, NDFIP1, GEMIN7, WRAP73, RAMP3, CLSPN, CRELD1, ZNF804A, TRIT1, TUBB3, TTC29, CTPS1, NANOS2, RORB,
OR13J1, MAP6, DYNC2I1, ZC2HC1B, METTL8, PPFIBP1, STXBP4, PCOLCE, SNAPC3, GSTO2, LHFPL6, MAOA, CXorf66, MDH1B, DZIP3, GRIK4, NCF4, DTL, TNFSF13, SEMA4G, CFAP43, LRRTM1, RORA, RIMS2, FABP3,
SESN2, MIA, DNAJC4, AKAP13, CD93, DUS4L, CAPN5, SYT9, IRAG1, PRPS2, MIER2, SLC4A3, POLR3B, AKAP7, FAH, ZNF407, GABRD, FOXD2, CD55, GABRA4, HOATZ, TMEM107, ABCC5, GALNT17, SGIP1,
GPAT2, JAM2, RGS16, HFM1, RGMB, NCDN, MYRIP, ABHD12B, TYSND1, C4orf50, OR4C3, ARVCF, NEMP1, ZFAND6, SRRM4, SNRNP35, AMT, SLC7A8, GBE1, DUSP4, BANK1, SLC35E2B, XDH, SRPX2, TRPV4,
ELL2, ARID3A, KCNK4, OR6N1, FAP, CPXCR1, CENPU, POLR1G, CORT, CFAP70, TNFRSF10A, ZNF423, TRPS1, LLPH, RNF180, LRRC46, TTC19, XIRP2, MTTP, CNTN3, ANKRD52, DUT, EP300, BLOC1S1, NTAQ1,
ZDHHC22, TAS2R16, MAN2B2, SLC6A17, MCCC2, IDH2, PROKR2, PHC3, BRD1, FAM151B, FSIP1, COL22A1, VHL, MESP1, WDR64, TNFSF8, DNAH2, RGS7, ATP11A, MDFI, TEKT1, ECHDC1, ESR2, C1QL4, LOC102288414,
GHRL, ADARB1, VWA3B, PPP2R5D, PCDHB3, HOOK1, BCL7C, SPTY2D1, IRS2, SPAM1, TRIM17, SLC5A8, GJD3, MAPK10, KCNMB1, PIK3C3, WDR38, ZBTB38, AGRN, HSH2D, NAV2, BORCS8, ERCC4, RASSF3, LILRB4,
CYP2E1, PAMR1, SERPINB4, LSS, BRME1, FBXW10, HOXC6, GGA2, RAB11A, MPV17L2, F2R, GPR151, PCDHA7, SHOX2, SNX29, GPR132, CDYL, SERPINB7, FAM20A, TRAIP, VSIG8, CRYBB3, COLEC11, CCDC184, ZDHHC17,
MEGF9, PAK1, CYLD, FYB2, LY96, CNMD, CHRNG, SLC39A13, NOPCHAP1, CHRNA9, CDCA8, PPFIA3, FRAS1, SLITRK3, ODAD2, TAOK2, GDF11, BRD7, DNAAF3, UMODL1, GALR2, ZC3H12A, SIK3, EPHA8, STRAP,
VCP, TM7SF3, CENPC, SH3BP4, CFDP1, CYREN, SPEM2, EEIG1, SNX31, DAZ2, SLC6A7, SPTLC2, OR5A1, CRYL1, APBB2, ADGRL3, SLC1A1, FZD10, POU2AF2, ZBTB7B, FGD3, IMP4, DNAAF19, SLC38A5, ELF1,
PPP1R37, SCIN, SUCO, KCNA4, C1orf174, EXOC1, FBXO36, ATP7A, AKAP14, TRPC3, XYLT2, AP4M1, CPSF1, TM4SF1, TSPAN4

Low expression (502):
SLC39A6, PGGHG, CSTF2T, PPM1D, MSTN, CHST15, ZDHHC13, MPL, TMPRSS6, FUNDC1, LCA5L, GPR85, LDOC1, WDR27, SYNE4, L3MBTL4, RABL3, CDK1, GTF2H2, ZFAND2B, SYN3, SOAT2, GSE1, KCNU1, INTS7,
ADGRL2, PIK3R1, IL25, RYR2, PRSS12, FGB, RASSF1, KCNA7, ABLIM2, NNMT, FIGNL1, TAS2R40, PFKFB4, DPAGT1, TTLL4, KCNC4, NFIB, CDH9, POU4F3, MMS22L, THBD, RBCK1, PLEK2, TMEM9B, ELMOD1,
BRD8, TAX1BP1, CCDC63, PABPC4, ASPHD2, SMG5, TAGLN2, MCM3AP, DLGAP2, STK3, TIMD4, ZNF770, GPX6, HSPA14, SFRP1, MCRIP2, MTHFD2, CAMK2G, FBXW5, NAA60, CNTF, GMFB, VAV2, PIEZO2, NEGR1,
POLD3, GORASP1, RPS12, RPS19, MBNL3, TRAPPC4, KIFC1, DNAJC19, SCRG1, NPTX1, OVCA2, MPO, POLR2G, SOCS5, IGFBP6, MUC13, SRGAP3, SLC26A8, TRPA1, ADA, PCLAF, CABP7, GFM2, ACKR1, PWP1,
VARS2, OTUD6B, TMEM117, KCNV2, ANO9, FRRS1, TAAR6, TMA16, STAC2, SEPTIN6, LAMTOR1, UEVLD, RPP25, NRAP, ZG16, PANX3, AGTR1, EMP2, DNAJB12, PENK, HTRA1, CDKN2B, ITFG1, SCNN1B, SSBP2,
LZTFL1, SKI, LRRC61, CLDND1, MAML3, CKAP2L, LYSMD3, ORMDL3, COL6A1, PRMT9, DCAF4, CD164, DEF6, PDIA3, LCLAT1, NCAM2, FNDC3A, BEST2, VPS26B, ACTC1, TTLL12, PIM2, STX12, C1orf21, BNIP3,
DDX59, NDST4, QPCT, SLC26A6, PFKFB3, TOR1A, MIB1, TMEM52B, IPMK, ULK1, IGHMBP2, TCFL5, SLC22A16, RHOQ, ADRA1A, OSR1, TMEM121B, TNFSF12, GFPT2, TMCC3, SLC19A2, CCDC126, ADAM11, PRMT2IP, RRM2B,
GRXCR2, PARM1, ZNF362, MSRB2, VGLL4, SLA, YPEL5, KIT, PAPOLA, BCAS2, GADD45A, ARL5A, GNAZ, ACTR3, CFAP418, MELK, GK, B4GALT6, GPR87, NSMCE1, PELI2, TRDN, TFEC, HPCA, VAMP4,
NUFIP1, C1GALT1, SLC7A6OS, SLC4A7, CIP2A, IHH, ZNF467, OR51D1, TMEM218, KLHL1, DMBX1, RNF40, XRCC2, NAA20, SPNS2, RPS7, SDHAF3, ADAT2, UGP2, TBC1D1, ARL1, MAPRE1, LRP11, SERPINI1, SPEF2,
UBE2V1, UGT2A3, LOC100129361, CHRD, LIME1, ILF2, CCDC39, PPP2R2B, TEX12, SKAP1, SLC31A2, MDGA1, ADRA2A, HTR3B, TMPRSS11D, SF3B3, GPT, AQP7, NGEF, ERBB2, FHL2, PRKCI, CDCA5, MID1, BRICD5,
ACP3, PKIG, TNPO1, RSF1, CIC, ATP13A3, DLX2, RAB5IF, CUBN, SNX4, LMAN2, PIN4, TFAP2B, NUTF2, SLC28A2, LYSET, PCDHB14, DCAF17, ZNF583, TMEM128, RAX, OOSP2, PELI3, DNA2, TRIM2,
UBE2D2, GCGR, TLE6, CXCR2, TRIB2, TSSC4, ERP29, USP46, ALPG, RAB2A, BIRC7, TOPORS, FASLG, GUCA1B, ZNF24, TLR8, AIMP2, WASHC1, PIPOX, TIGD5, KPNA1, TMEM86B, FAM78A, RNF208, HSPB2,
ENPP1, CD2, C11orf86, FST, ABI2, TAF1D, TMEM100, ITPKC, ZNF22, CDX2, MLC1, SLC35F5, PRELID3A, POMK, CNGA2, CFAP58, CDKN2AIP, DPF2, MPP4, P3H1, APLNR, ARV1, SCG3, CACYBP, UNCX,
CYP2S1, YAE1, NUP155, SLC27A2, EFCAB7, DOK5, SKAP2, POLE4, RMND5B, PLA2G2C, MRPS2, FAM135B, HSPB6, TNFRSF12A, TNMD, PPP2CA, CMTM3, MMP28, USP42, DHRS7, FEM1A, TRAPPC2L, RETN, GRHL1, RASIP1,
RBMX2, DNAJB13, ATP5IF1, WSCD2, TNFRSF11B, ABCB6, KLHL15, ZBTB39, KLHL42, CBX3, ATP2C2, CDH23, ACADL, NKAP, ARL6IP1, CTSK, GRHPR, ARSK, DHH, ZNF426, CDK2AP1, REX1BD, OR52B2, ALKBH5, MYBPC1,
SFXN4, ENOX2, CCRL2, RAPGEF4, EGFL6, ACSM3, DEPDC1, TSC1, TMEM143, PHYHIPL, TST, GRIPAP1, WASHC5, INVS, NDUFA8, NWD2, PDE11A, PARD3, ANKRD65, GOLGA7B, EPB41L1, RNPEPL1, AASDHPPT, ETAA1, TFAP2A,
PSMD12, TMOD4, MEGF8, LARP7, FBXL21P, TRAPPC2, SORL1, NRAS, PFN2, NOP53, KPNA3, RNASEH2B, CHRNA7, AGFG2, CSNK2B, SLC25A36, CLDN10, AP5Z1, APLP1, CCL2, RNF167, KCNK2, SLC52A2, SNAI2, SDR42E1,
EXOC7, CDC26, VMO1, ARNT2, C17orf67, PADI3, TOMM70, ZFYVE26, ZZZ3, OMG, WASHC4, DACH1, C5AR1, ZDHHC20, CAD, HCN1, RNF185, NDST3, COX16, SAMSN1, LRRC8E, ASPH, SMIM19, LRRIQ4, AP1G2,
PAX9, DCBLD1, DDRGK1, CYP39A1, GPR18, MUC6, COQ4, ADAMDEC1, SLC22A13, GOLPH3L, ATP6V1B2, COX6B1, ATP8A1, RAD51AP1, SRPRA, CYBC1, HECTD2, SLC9A6, PRRX1, SLC4A10, GMPPA, SGPP1, TAL2, PLA2G2D, SLC38A7,
PLAC8L1, SEL1L, GLIS2, SDCBP, GTF2E1, ULBP1, STX19, IAPP, BMPR1B, MUCL3, GABARAP, RASL11B, ID2, CCNH, CREB3L3, SYNCRIP, TMEM219, PABPC1, INHBC, TMEM60, PLEKHG5, PNPLA1, CACNA1E, DENND5B, YKT6,
TAF4B, SLC36A4
